Gene list: nucleoplasm part (GO:0044451)
Species: Danio rerio
Database: FishEnrichr library GO Cellular Component 2018
Set type: genes annotated to a Gene Ontology cellular component

Genes (127):
- polr3g (polymerase (RNA) III (DNA directed) polypeptide G)
- kdm4aa (lysine demethylase 4A a)
- setx (senataxin)
- gtf2h1 (general transcription factor IIH subunit 1)
- med14 (mediator complex subunit 14)
- polr3k (polymerase (RNA) III (DNA directed) polypeptide K)
- kdm5bb (lysine demethylase 5Bb)
- taf8 (TAF8 RNA polymerase II, TATA box binding protein (TBP)-associated factor)
- zgc:171971 (zgc:171971)
- polr2eb (RNA polymerase II, I and III subunit E, b)
- rsf1b
- gtf2h4 (general transcription factor IIH subunit 4)
- gtf2a2 (general transcription factor IIA, 2)
- kdm4b (lysine demethylase 4B)
- tbp (TATA box binding protein)
- elp2 (elongator acetyltransferase complex subunit 2)
- cxxc1b (CXXC finger protein 1b)
- wdr18 (WD repeat domain 18)
- polr3d (polymerase (RNA) III (DNA directed) polypeptide D)
- morf4l1 (mortality factor 4 like 1)
- rnf2 (ring finger protein 2)
- dpf3 (double PHD fingers 3)
- tbpl1 (TBP-like 1)
- supt3h (SPT3 homolog, SAGA and STAGA complex component)
- taf6l (TAF6-like RNA polymerase II, p300/CBP-associated factor (PCAF)-associated factor)
- kdm4c (lysine demethylase 4C)
- kat7a (lysine acetyltransferase 7a)
- polr2g (RNA polymerase II subunit G)
- jarid2b (jumonji and AT-rich interaction domain containing 2b)
- znf280d (zinc finger protein 280D)
- kdm5c (lysine demethylase 5C)
- prdm10 (PR domain containing 10)
- gtf2f2b (general transcription factor IIF subunit 2b)
- jarid2a (jumonji and AT-rich interaction domain containing 2a)
- cdc45 (CDC45 cell division cycle 45 homolog (S. cerevisiae))
- si:ch211-269m15
- si:dkey-219c3
- med31 (mediator complex subunit 31)
- arih1 (ariadne ubiquitin-conjugating enzyme E2 binding protein homolog 1 (Drosophila))
- kat6b (lysine acetyltransferase 6B)
- dpf1 (double PHD fingers 1)
- rsf1a (remodeling and spacing factor 1a)
- polr2c (RNA polymerase II subunit C)
- kdm5ba (lysine demethylase 5Ba)
- kat5a (lysine acetyltransferase 5a)
- polr2d (RNA polymerase II subunit D)
- gtf2e2 (general transcription factor IIE subunit 2)
- med8 (mediator complex subunit 8)
- taf13 (TATA-box binding protein associated factor 13)
- zbtb21 (zinc finger and BTB domain containing 21)
- polr3a (polymerase (RNA) III (DNA directed) polypeptide A)
- gtf2h3 (general transcription factor IIH subunit 3)
- taf9 (TAF9 RNA polymerase II, TATA box binding protein (TBP)-associated factor)
- dpf2 (double PHD fingers 2)
- taf4 (TATA-box binding protein associated factor 4)
- mnat1 (MNAT1 component of CDK activating kinase)
- kansl3 (KAT8 regulatory NSL complex subunit 3)
- taf1 (TAF1 RNA polymerase II, TATA box binding protein (TBP)-associated factor)
- med4 (mediator complex subunit 4)
- polr2b (RNA polymerase II subunit B)
- polr1d (RNA polymerase I and III subunit D)
- med17 (mediator complex subunit 17)
- znf827 (zinc finger protein 827)
- polr2h (RNA polymerase II, I and III subunit H)
- kat7b (lysine acetyltransferase 7b)
- taf6 (TAF6 RNA polymerase II, TATA box binding protein (TBP)-associated factor)
- crcp (CGRP receptor component)
- tbpl2 (TATA box binding protein like 2)
- zfp64 (zinc finger protein 64 homolog (mouse))
- polr2i (RNA polymerase II subunit I)
- prdm9 (PR domain containing 9)
- polr3e (polymerase (RNA) III (DNA directed) polypeptide E)
- kat8 (lysine acetyltransferase 8)
- elp4 (elongator acetyltransferase complex subunit 4)
- cxxc1a (CXXC finger protein 1a)
- polr3h (polymerase (RNA) III (DNA directed) polypeptide H)
- dpf2l (D4, zinc and double PHD fingers family 2, like)
- polr2f (RNA polymerase II, I and III subunit F)
- taf3 (TAF3 RNA polymerase II, TATA box binding protein (TBP)-associated facto)
- gtf2a1 (general transcription factor IIA, 1)
- kat5b (lysine acetyltransferase 5b)
- uri1 (URI1 prefoldin like chaperone)
- taf11 (TAF11 RNA polymerase II, TATA box binding protein (TBP)-associated factor)
- znf142 (zinc finger protein 142)
- LOC568955
- polr1c (RNA polymerase I and III subunit C)
- zbtb35 (zinc finger and BTB domain containing 35)
- rpap2 (RNA polymerase II associated protein 2)
- kat6a (lysine acetyltransferase 6A)
- orc3 (origin recognition complex, subunit 3)
- gtf2h2 (general transcription factor IIH subunit 2)
- msantd1 (Myb/SANT-like DNA-binding domain containing 1)
- znf507 (zinc finger protein 507)
- polr3glb (RNA polymerase III subunit GL b)
- polr3gla (RNA polymerase III subunit GL a)
- si:ch211-113e8
- men1 (multiple endocrine neoplasia I)
- polr2k (RNA polymerase II, I and III subunit K)
- polr3b (polymerase (RNA) III (DNA directed) polypeptide B)
- cdk7 (cyclin dependent kinase 7)
- med18 (mediator of RNA polymerase II transcription, subunit 18 homolog (yeast))
- ctdp1 (CTD phosphatase 1)
- gtf2e1 (general transcription factor IIE subunit 1)
- taf4b (TAF4B RNA polymerase II, TATA box binding protein (TBP)-associated factor)
- znf513a (zinc finger protein 513a)
- ncoa6 (nuclear receptor coactivator 6)
- polr2ea (RNA polymerase II, I and III subunit E, a)
- kdm4ab (lysine demethylase 4A b)
- si:dkey-154p10
- taf2 (TAF2 RNA polymerase II, TATA box binding protein (TBP)-associated factor)
- polr2a (RNA polymerase II subunit A)
- polr3c (polymerase (RNA) III (DNA directed) polypeptide C)
- polr2l (RNA polymerase II, I and III subunit L)
- med6 (mediator complex subunit 6)
- polr2j (RNA polymerase II subunit J)
- taf12 (TAF12 RNA polymerase II, TATA box binding protein (TBP)-associated factor)
- taf7 (TAF7 RNA polymerase II, TATA box binding protein (TBP)-associated factor)
- znf451 (zinc finger protein 451)
- gtf2f2a (general transcription factor IIF subnit 2a)
- ercc3 (ERCC excision repair 3, TFIIH core complex helicase subunit)
- polr3f (polymerase (RNA) III (DNA directed) polypeptide F)
- phf20a (PHD finger protein 20, a)
- si:dkeyp-84f3
- snapc2 (small nuclear RNA activating complex, polypeptide 2)
- phf10 (PHD finger protein 10)
- phf20b (PHD finger protein 20, b)
- gtf2a1l (general transcription factor IIA subunit 1 like)
